TMCO5A (Homo sapiens): relations recorded in MSigDB transcription factor motif sets

TMCO5A has its expression controlled by GTF2A1; GTF2A2.